# spermidine biosynthetic process

Organism: Saccharomyces cerevisiae S288C
Source: Gene Ontology annotations
Aspect: biological process
Evidence codes: IBA biological aspect of ancestor; IEA electronic annotation; IMP mutant phenotype; RCA reviewed computational analysis

The chemical reactions and pathways resulting in the formation of spermidine, N-(3-aminopropyl)-1,4-diaminobutane.

Genes annotated directly (3):
- SPE2 (adenosylmethionine decarboxylase SPE2): involved in, IMP PMID:7929015; IEA; IBA; RCA
- SPE3 (spermidine synthase): involved in, IMP PMID:9073064; IBA; IEA; RCA
- SPE4 (spermine synthase): involved in, IBA

Identifier: GO:0008295
Synonyms: spermidine anabolism; spermidine biosynthesis; spermidine formation; spermidine synthesis
Parent terms: is a polyamine biosynthetic process; is a spermidine metabolic process
